regulation of mitotic cell cycle
Homo sapiens, Harmonizome dataset GO Biological Process Annotations 2015

Any process that modulates the rate or extent of progress through the mitotic cell cycle. (Gene Ontology, GO_0007346)

Link: http://amigo.geneontology.org/amigo/term/GO:0007346
Set type: biological process

Genes (407):
PIDD1, PHIP, NBN, ECD, KIF20B, SMAD3, PSMA2, BUB3, AURKA, ANAPC5, PSMD3, C10orf90, HMGA2, ZNF655, PSMD9, GML, USP2, KNTC1, DYNLT3, CASP2, NAE1, MDC1, APP, PDXP, FGF8,
NEK11, CTDSP2, BUB1B, DDB1, MAD2L1, PSMB4, RPS6KB1, DUSP3, ANAPC1, RAD9A, EREG, NABP1, GBF1, XPC, MDM2, CHMP2B, CYLD, MBD4, CCNB3, NEK7, BRCA2, CTDSP1, ANAPC2, PSME4, DACT1,
CDKN1C, E4F1, TP73, DYNC1LI1, KCNA5, PIM3, NEK2, DRD3, PSMC5, TGFA, RPA3, DLG1, MAD2L1BP, CAV2, ERCC3, CUL4B, PRKDC, CHEK2, BECN1, PIM1, TIMP2, HES1, KCNH5, CENPF, FBXO31,
TOP2B, CTC1, PTPN6, CUL9, BTC, PSMD5, CCNG1, VPS4B, PKD2, TAOK3, IER3, CD28, RAD51B, UBE2C, PSMB1, DAPK3, CCNA1, PSMB2, FZD3, SAE1, PSMB10, BLM, PSMF1, SETMAR, DDX3X,
ID2, PSMD11, HASPIN, TIPIN, PSMA1, AURKAIP1, TEX14, CCND1, CRADD, IGF2, MAD1L1, CYP1A1, TRRAP, NKX3-1, PSMA5, TP63, BCL2L1, PCID2, PSMB7, HUS1B, GEN1, CSNK2A1, NUSAP1, XRCC3, CDC6,
FOXA1, CDKN1A, BMP7, FGFR2, COP1, UBE2D1, INTS13, PSMD12, TJP3, FBXO5, BTG3, PKN2, KLHL22, TRIM35, UBC, PSMA8, KIF14, TTC28, PID1, MYO16, TTK, IGF1, PHOX2B, CCDC8, ANAPC11,
PSMD6, PDPN, SIRT2, KIF11, TP53, BRINP2, PSME3, IL1A, INTS3, PKIA, EGF, CSNK2A2, ANXA1, RCC2, BCL2, BORA, INS, CDK4, PIN1, E2F1, BRD7, EPGN, LCMT1, AFAP1L2, UBE2E1,
USP22, CDC25B, CDKN2B, RNF20, UBA52, CDC26, CUL4A, STAT5A, HRAS, HACD1, PSMD13, PTCH1, PSMC1, NEK6, CDC42, STAT5B, NLE1, EIF4EBP1, SCRIB, CDC45, NANOG, PPP1R9B, SOX4, BRINP3, PLK2,
RFWD3, PBX1, PSMB6, FHL1, RPS27A, CDK10, INSR, DBF4B, SH2B1, PAFAH1B1, CHMP1B, TOP2A, ANAPC4, DLGAP5, CDC123, BID, SENP2, FBXO7, MEPCE, LSM10, TAL1, MAP9, CHMP2A, RPA2, CUL7,
PSMG2, ESPL1, USP44, MAEA, PDGFRB, RGCC, USP17L2, CDC23, MCIDAS, PSMA7, BUB1, BRINP1, ANAPC10, CENPE, SLFN11, HDAC3, PSMB3, PTEN, BMP4, TOM1L2, RAB11A, IL1B, NEUROG1, RINT1, DUSP1,
RNF40, PSMA6, CCNB1, CDC27, CDC16, RAD17, SPHK1, FOXO4, MAD2L2, JADE1, NPM2, SMC5, CHMP1A, CDK2, ZWILCH, RB1, USP47, ABL1, SBDS, FOXC1, UBB, TPX2, EZH2, PSMD7, MUC1,
PLK5, THAP1, ZW10, CUL3, SMARCA4, BTG4, CDK9, TOM1L1, ZNF207, PSMA4, FGF10, PLRG1, INO80, PPP1R1C, PLCB1, PSMD1, RNASEH2B, CHMP4B, CLSPN, LRP5, ZWINT, UBE2E2, PML, EIF4E, E2F7,
PSMD10, PSMD14, CHEK1, EDN3, ANLN, PSMC3, NABP2, RCC1, CTDSPL, ATF2, ANKRD17, KANK2, PRMT2, TNF, NSMCE2, FGFR3, PRKCA, PTPN11, WNT9A, FOXN3, PIM2, CIT, SYF2, CDK13, CTNNB1,
GIGYF2, APEX1, GTSE1, RAD51C, PSMB8, PSME1, ZNF268, ERCC2, OVOL1, GAS1, EGFR, STIL, TGFB1, APC, LSM11, PDCD6IP, NACC2, EDN1, ASNS, L3MBTL1, SIN3A, ASCL1, SIRT1, PSMB9, PSMC6,
WNT10B, PSRC1, MTBP, RPS6, IGF1R, CDK1, MRE11, CHFR, PLK3, DMRT1, BRD4, TICRR, ZNF830, PSMB5, PSME2, TMOD3, PSMD2, PLK1, ANAPC15, CDC25C, AIF1, CDC20, TMEM8B, RPRM, ATM,
PSMC2, PSMD8, CHMP4C, HOXA13, TRIAP1, CCNA2, PSMB11, PTPN3, CDKN1B, CDC73, TPR, PSMC4, CHMP5, PKD1, MSH2, CDK5RAP3, PARP3, ANAPC7, PRCC, PSMA3, RPS27L, HUS1, PSMD4, SMC1A, CDC7,
CAMK2D, OBSL1, PKMYT1, PRMT5, PDGFB, AATF, NME6
